Organism: Caenorhabditis elegans
Source: Alliance of Genome Resources disease annotations
Evidence codes: IEA electronic annotation

Associated genes (3):
- tbb-2 (Tubulin beta-2 chain): implicated via orthology, IEA based on TUBB6 (Hsa)
- tbb-1 (Tubulin beta chain): implicated via orthology, IEA based on TUBB6 (Hsa)
- ben-1 (Tubulin beta chain): implicated via orthology, IEA based on TUBB6 (Hsa)

Disease: congenital facial palsy with ptosis and velopharyngeal dysfunction
A syndrome characterized by variable congenital nonprogressive bilateral facial palsy, velopharyngeal dysfunction, and ptosis, without limitation of ocular abduction, limb abnormalities, or impaired cognition that has material basis in heterozygous mutation in the TUBB6 gene on chromosome 18p11.
Identifier: DOID:0070743
Synonyms: FPVEPD; TUBB6-related condition
Parent terms: is a autosomal dominant disease; is a facial paralysis; is a syndrome
